Relations of Homo sapiens HYOU1 in MSigDB transcription factor motif sets, through Pathway Commons

HYOU1 has its expression controlled by SP1; TCF3.